Organism: Homo sapiens
Source: miEAA, miRTarBase mature

microRNAs (1):
- hsa-miR-491-5p

microRNA set: TAF10
